Compound: FLUOXYMESTERONE
Species: Homo sapiens
Database: Probes & Drugs

Targets (6):
- AR (androgen receptor): agonist; biochemical pActivity 8.24; cellular pActivity 8.88; drug target
- ESR1 (estrogen receptor 1): antagonist
- HSD11B2 (hydroxysteroid 11-beta dehydrogenase 2): inhibitor
- HSD17B10 (hydroxysteroid 17-beta dehydrogenase 10): biochemical pActivity 4.4
- NR3C1 (nuclear receptor subfamily 3 group C member 1): antagonist; biochemical pActivity 7.06
- PGR (progesterone receptor): biochemical pActivity 7.13
